Wnt receptor activity
Danio rerio, Gene Ontology annotations

Combining with a Wnt protein and transmitting the signal across the plasma membrane to initiate a change in cell activity.

Identifier: GO:0042813
Synonyms: Wnt-activated receptor activity
Parent terms: is a transmembrane signaling receptor activity
Aspect: molecular function
Evidence codes: IBA biological aspect of ancestor; IEA electronic annotation; IMP mutant phenotype

Genes annotated directly (2):
- fzd4 (frizzled class receptor 4): enables, IEA; IBA
- fzd5 (frizzled class receptor 5): enables, IMP PMID:12676325; IBA
